Set: Juvenile retinoschisis
Species: Homo sapiens
Database: Enrichr library Rare Diseases AutoRIF ARCHS4 Predictions
Set type: genes associated with a disease
Resource: https://amp.pharm.mssm.edu/geneshot/

Genes (200):
ABAT ABCA2 ABR ACAP3 ACSM5 ADGRB2 ADH1A AGAP3 AGPAT3 AGT AGXT ALDH2 ALDH4A1 ANGPTL3 AOX1 APOA5 APOC4-APOC2 APOE APP ARHGAP35 ARHGEF10L ARHGEF11 ARHGEF17 ARHGEF25 ASPNAT
ATN1 ATP1A2 ATRN BCL2L2 BOK C1R C1S C2orf72 C3 C4A C4B C4BPA C6 C8A C8B CAMTA2 CD81 CD99L2 CDC42BPB CDK18 CEP170B CFHR5 CLIP2 CLPTM1 CLSTN3
CLU CNTNAP1 COBL CPB2 CRAT CTIF CTSF CYP2C8 CYP2C9 CYP2D6 CYP2E1 CYP4A11 DAAM2 DAB2IP DNAJB2 DPYS EPAS1 EPB41L2 EPHX1 ETNPPL F9 FAM168A FGF1 FMNL2 FTCD
GAA GABBR1 GAS7 GATM GJB1 GLUD1 GPRC5B GRINA H6PD HAO1 HCN2 HPR HPX HSD17B6 HTRA1 INF2 ITIH1 ITIH4 KIF1C KIFC3 KLC2 KLF9 KNG1 LAMB2 LAMP1
LDHD LRP1 LTBP3 LYNX1 MAOB MAP3K10 MAP4 MAPK8IP1 MAPK8IP3 MAT1A MBL2 MCF2L MEGF8 MICAL3 MINK1 MPRIP MRAS MST1 MTND4P20 MTSS2 NACC2 NAGLU NCOR2 NCS1 NDRG2
NDST1 NFE2L1 NFIC NFIX NRBP2 NUCB1 OGDHL ORM2 PACS2 PAH PC PCDHGC3 PHLDB1 PIP5K1C PKD1 PLEKHB1 PLEKHM2 PLG PLXNB2 PLXNB3 PMP22 PPP1R12C PROC PTGDS PXDC1
RAB11FIP3 RAB11FIP5 RGN RHOB RLBP1 SASH1 SCARA3 SEC14L2 SEC16B SERPINC1 SERPINF1 SERPING1 SGSM2 SH3PXD2A SLC12A4 SLC22A1 SLC22A7 SLC23A2 SLC25A18 SLC25A23 SLC2A2 SLC38A3 SLCO1B1 SLCO2B1 SORBS3
SORT1 SPTAN1 SPTBN1 SYNPO TAOK2 TBC1D9B TEF THRA TMEM63B TMT1A TNS2 TNS3 TOLLIP TOM1L2 TP53INP2 TPCN1 TSPAN9 UGT2B7 VTN ZBTB47 ZC3H7B ZCCHC24 ZHX3 ZNF358 ZSWIM8
